SCC-25
Homo sapiens, Enrichr library DepMap WG CRISPR Screens Broad CellLines 2019

Set type: genes whose CRISPR knockout reduces the fitness of a cancer cell line
Resource: https://depmap.org/

Genes (284):
POLR1G, ZNF69, SLBP, TIAL1, RAB5C, OR4N2, SYT7, UBIAD1, ADAM11, ZNF24, NPAS4, COX11, ALG8, ADAT3, ACSL3, VSTM5, SIMC1, CCDC85B, ATP6V0E1, UBE2C, RFFL, DPH2, ZNF625, WRAP53, CDCA3,
EIF4EBP1, OR8I2, HNRNPD, FAM219A, ZNF169, FOSL1, EHBP1L1, SP2, SLC22A25, SPPL2C, ZNF335, CCNC, TRMT61A, MYO15A, UBE2S, TENT4B, FANCF, GPI, LDLR, IHO1, NSUN4, PSAT1, SAFB, SSB, DERL2,
ASF1B, JUNB, PDZK1IP1, GDI2, DIAPH3, TUBB4B, DHRS3, DPF2, AAAS, EAF1, PTCD1, RAB35, TULP1, XRCC1, KRTAP19-3, NR0B2, CTDNEP1, ARHGEF7, H2BC18, TYMS, ACTG1, PGPEP1, PUM1, KRTAP21-1, CIT,
ILK, IPO5, FLII, ITGB1, WDR83OS, RRAGC, RAB3D, SMARCC1, HCRTR1, TBC1D28, YIPF2, METTL23, DNAJC13, STN1, GABPB2, BTAF1, PPP1R14B, NAA40, FBN3, ASCC3, SCGB1D1, FUBP1, MRPL22, SSBP4, FOXK1,
LINC02875, TIMM17A, CENPP, LSM10, RELA, SLC25A28, TRAF2, PFDN4, H3C11, NEMF, REXO2, MEMO1, SMARCA5, RPUSD4, CIRSR, SEPHS1, OR4D9, NEK2, QTRT1, PNRC2, FIS1, CHKA, SNX32, LTBP3, FAM89B,
CCDC144NL, DDA1, TUSC2, KEAP1, TMEM82, NCOA4, PRODH, BRMS1, CRAMP1, SCAF4, INTS12, DTX2, CDH5, SLC4A1AP, KPNA6, KRTDAP, TMED1, MED24, CDK12, ZFP36L1, ACD, SPTSSA, SLC2A1, PCNX3, ATP5MG,
RASGRP2, DOLPP1, ARF1, MAN2B1, ELP4, C8orf33, DAND5, TBL1XR1, PEX1, CCDC137, STRA13, WRAP73, ALG6, POC1A, OST4, OR2A1, ACTR5, CTNND1, HSPA13, ISYNA1, BRAT1, DPH1, UBE2O, H4C12, PMM2,
DHX35, RPIA, FLOT1, MSL1, NGLY1, TFAP4, WWTR1, HEXIM1, C12orf56, RBM34, RAB11A, FBXW11, STAMBP, TM7SF2, LIN54, CTBP2, SET, CEP135, VAC14, SPICE1, GATAD2A, PPP2R2A, ELOF1, COIL, CPAMD8,
FDX2, ATP6V0A1, ADAR, TIPARP, UTP6, ANKS6, DNAJB6, PDCL, TRNAU1AP, GGNBP2, DPM3, PGLS, FAAP100, KLF1, CWC25, H2BC10, MAP3K11, AMY2A, PDS5A, PCM1, WBP4, TP63, FCHO2, SNAI2, WDR83,
MED16, BTF3, VPS37C, COG6, SMARCA4, EFR3A, CEP295, KRTAP19-8, KRTAP5-9, SLC22A9, TVP23C, DPPA5, CMIP, MBD3L2, PTMA, RPUSD3, LTN1, SNRPB2, KIF22, DCPS, NAA30, PTDSS1, BBLN, CCDC12, VCPIP1,
PDCD6IP, TRNP1, TUBD1, H2BC15, MRPL46, RBM18, TTLL5, SLC35E2A, KIF20B, SNRPA, PPME1, ATP5PO, LURAP1, RNH1, MED25, OR4A47, YAP1, IMPA2, NISCH, GRHL2, SACK1H, CIZ1, PITRM1, ANKRD11, PSRC1,
FIG4, RAB10, GPATCH1, SREK1, SCGB2A1, TMEM167A, C19orf38, OTX1, DDI2
